NKX3-2 (NK3 homeobox 2)
Homo sapiens, ChEA3 tissue library, osteoblast

Content: genes co-expressed with the factor in samples of this tissue

Co-expressed genes (300):
PRAME, HOXB3, DOK7, GZMB, WNT3A, CDH15, HOXB6, TNNC1, DUSP9, OR2W3, HOXB5, ALPK3, GABRA3, CHRNA1, KCNH2, ELAVL2, RAPSN, MYMK, TAC3, ACTC1, ASB5, SHD, F13A1, MAGEB2, AC006548.26,
AC073464.11, AP000362.1, CASP1P1, CH17-60O17.1, CH17-60O17.4, CTD-2272G21.1, CTD-2526L21.2, CTD-2587H24.4, CTD-2651B20.2, CYP4F32P, DUX4L10, DUX4L11, DUX4L14, DUX4L15, ENSAP3, FAM8A3P, FGFR1OP2P1, GKN3P, HBZ, HMGB1P29, IGHV3-79, IGLV3-29, IGLV7-46, KRTAP8-2P, MGAT2P1,
MRPL50P1, MTCO2P4, MYCLP2, NCOR1P3, OR8S21P, PPP1R2P5, RP11-1149M3.2, RP11-130N24.2, RP11-16F15.4, RP11-179A10.3, RP11-197B12.1, RP11-294C11.11, RP11-300I6.5, RP11-366M4.14, RP11-408E5.4, RP11-432M8.19, RP11-544M22.3, RP11-636N17.1, RP11-983G14.2, RP4-607J2.1, RPP40P2, SSR1P2, TRBV12-2, TRIM43CP, UGT1A5,
UNCX, USP17L12, USP17L21, VDAC1P12, VN1R91P, GAGE12C, GAGE12D, LA16C-349E11.1, PPP1R26P3, RP1-66C13.4, RPL7P3, TRIM51BP, IGHV3-42, RP11-294C11.3, L1CAM, VGLL2, MEPE, MYOD1, MYF5, IRS4, GATA5, RP6-24A23.6, OR10R3P, TNNI1, MSTN,
WT1, GPR179, LBX1, PAX7, MYL1, RP1-302G2.5, C6orf15, RP11-320N7.1, NCAPGP2, AC006022.4, AF238380.8, FAM166AP1, FGF4, FIGLA, IL6RP1, MS4A13, OR7E83P, RP11-230C9.1, RP5-1100H13.3, RP5-831C21.1, SPIC, TRIM49D1, YY1P1, UTF1, BECN2,
CHRND, XAGE1A, MYH7, HOXB8, CIR1P2, POU4F1, ACTA1, MYL2, NPY5R, BPIFA1, NKX2-1, RP11-775A1.2, AVPR2, ADGRA1, PAGE2, MYOG, SMYD1, MAGEB6, FOXD3, RP11-723C11.2, CDX2, FOLR1, MYBPC1, LHX6, NOP56P2,
MNX1, NGFR, KLHL41, MYL11, KCNQ2, SFRP5, SOX8, FNDC5, BEND4, EPHA7, SOX21, PRRT4, PRR35, CAMKV, NKX2-4, ST8SIA4, TNNT2, CKM, UTS2R, CAV3, AMH, NES, SGCA, HOXB9, SBK2,
CT45A10, MYO18B, MMP9, HS3ST5, KLK8, MB, SAGE1, SP9, FITM1, DUSP13B, FLT4, HMX1, XIRP2, MYBPH, GALNT13, TNFRSF13C, CHRNG, DUX4L13, GH2, IGHVII-65-1, NNAT, MAPK15, NRAP, CBFA2T3, TCF15,
TRIM58, ARPP21, IGFBPL1, JPH1, AC079987.2, RP13-26D14.2, PAGE5, MAGEA2, ARHGAP4, TRGV2, GATA4, ELMOD1, FAM163B, MAGEA1, KLHL40, HOOK1, MYO3A, MPO, MUSK, MEGF10, PITX3, ACTB, OLIG2, HOXB4, MYF6,
LIN28B, LHX1, PRF1, RASGRF1, GBX1, BMP7, MGAT5B, MYCL, GATM, EN2, RBFOX1, MAGEA4, FGFR4, CHRNA4, TP73, VAMP8, LRRC17, RP11-551L14.8, SFTA3, FXYD6, TNNT3, LYPD6, VASH2, TBX20, LTK,
COX6A2, MATK, RP1-85D24.1, DLL1, HAND1, NKAIN4, BHLHE23, CARD18, GRPEL2P3, IGHV7-81, IGLC3, OR2AT2P, OR7E163P, RP11-273P3.1, RP11-63E5.1, VSIG2, LAD1, OR2T8, CHRNB1, PAWRP1, TMEM229A, SCGB1C1, TRDV2, ZBED10P, ILF3,
QRFPR, SMPX, PRDM13, NUP210P1, RP11-169D4.4, RPL23AP28, TRIM55, IGKV1OR-2, CRPP1, RP11-641A6.8, OR4F4, NCAM1, HBB, FOXG1, PRPH, GABRQ, HOXB7, NKX1-2, FRMPD1, SKP2, SLC35F1, CTD-2318O12.1, ADGRG6, KCNJ4, TRIM48
